metallocarboxypeptidase activity
Homo sapiens, Gene Ontology annotations

Catalysis of the hydrolysis of a single C-terminal amino acid residue from a polypeptide chain by a mechanism in which water acts as a nucleophile, one or two metal ions hold the water molecule in place, and charged amino acid side chains are ligands for the metal ions.

Identifier: GO:0004181
Parent terms: is a carboxypeptidase activity; is a metalloexopeptidase activity
Child terms with annotated genes: tubulin-tyrosine carboxypeptidase activity (3)
Aspect: molecular function
Evidence codes: EXP inferred from experiment; IBA biological aspect of ancestor; IDA direct assay; IEA electronic annotation; IMP mutant phenotype; ISS sequence or structural similarity; NAS non-traceable author statement; TAS traceable author statement

Genes annotated directly (22):
- VASH2 (vasohibin 2): enables, IDA PMID:29146869; IMP PMID:31171830; IMP PMID:31235911; IEA
- VASH1 (vasohibin 1): enables, IDA PMID:29146869; IMP PMID:31171830; IMP PMID:31235911; IEA
- MATCAP1 (microtubule associated tyrosine carboxypeptidase 1): enables, IDA PMID:35482892
- CPA4 (carboxypeptidase A4): enables, NAS PMID:10383164; IDA PMID:20385563; IEA; IBA
- CPA5 (carboxypeptidase A5): enables, IEA; IBA
- CPB1 (carboxypeptidase B1): enables, EXP PMID:20600119; IEA; IBA
- CPA2 (carboxypeptidase A2): enables, IDA PMID:20385563; IDA PMID:2920728; TAS PMID:2920728; IEA; 1 more
- AGBL3 (AGBL carboxypeptidase 3): enables, IDA PMID:17244817; IDA PMID:25103237; IEA; IBA
- CPO (carboxypeptidase O): enables, IDA PMID:21921028; IEA; IBA
- CPE (carboxypeptidase E): enables, IEA; IBA
- CPA1 (carboxypeptidase A1): enables, IDA PMID:20385563; TAS PMID:2920728; EXP PMID:8806703; IEA; 1 more
- PEPD (peptidase D): enables, TAS PMID:1972707
- CPD (carboxypeptidase D): enables, EXP PMID:29131831; IEA; IBA
- FOLH1 (folate hydrolase 1): enables, IDA (has input tetrahydrofolyl-poly(glutamate) polymer; has input Ac-Asp-Glu) PMID:12949938; IDA (has input Ac-Asp-Glu; part of L-glutamate biosynthetic process; occurs in brain; has input Ac-Asp-Glu; part of L-glutamate biosynthetic process) PMID:17241121; IDA (has input tetrahydrofolyl-poly(glutamate) polymer; part of intestinal folate absorption; has input Ac-Asp-Glu) PMID:24863754; IEA
- CPA6 (carboxypeptidase A6): enables, NAS PMID:11836249; IEA; IBA
- CPB2 (carboxypeptidase B2): enables, TAS PMID:10651877; TAS PMID:1939207; IEA; IBA
- CPA3 (carboxypeptidase A3): enables, TAS PMID:1629626; NAS PMID:2594780; IEA; IBA
- CPM (carboxypeptidase M): enables, TAS PMID:2753907; IEA; IBA
- CPZ (carboxypeptidase Z): enables, TAS PMID:9099699; IEA; IBA
- CPN1 (carboxypeptidase N subunit 1): enables, TAS PMID:2912725; IEA; IBA
- AGTPBP1 (ATP/GTP binding carboxypeptidase 1): enables, IDA PMID:22170066; IEA; ISS; IBA
- FOLH1B (folate hydrolase 1B (pseudogene)): enables, IDA (has input Ac-Asp-Glu; part of L-glutamate biosynthetic process; occurs in brain; has input Ac-Asp-Glu; part of L-glutamate biosynthetic process) PMID:17241121; IEA

Genes annotated directly: enables, IEA (8):
CPXM2 CPXM1 ACE2 NAALAD2 MME PREP ACE PRCP

Genes annotated directly: enables, IEA; ISS; IBA (4):
AGBL1, AGBL2, AGBL4, AGBL5

Shown not to apply (1):
- AEBP1 (AE binding protein 1): enables, IBA
